Organism: Homo sapiens
Source: DrugCentral

Targets (11):
- CA1 (carbonic anhydrase 1): pKi 8.52; enzyme
- CA12 (carbonic anhydrase 12): pKi 8.52; enzyme
- CA13 (carbonic anhydrase 13): pKi 7.96; enzyme
- CA14 (carbonic anhydrase 14): pKi 7.62; enzyme
- CA2 (carbonic anhydrase 2): inhibitor; mechanism of action; pKi 9.9; enzyme
- CA4 (carbonic anhydrase 4): pKi 5.4; enzyme
- CA5A (carbonic anhydrase 5A): pKi 7.3; enzyme
- CA5B (carbonic anhydrase 5B): pKi 7.52; enzyme
- CA6 (carbonic anhydrase 6): pKi 9.05; enzyme
- CA7 (carbonic anhydrase 7): pKi 8.55; enzyme
- CA9 (carbonic anhydrase 9): pKi 7.44; enzyme

Compound: brinzolamide
